Gene set: H3K4me3_Brain Substantia Nigra (part 3 of 3)
Species: Homo sapiens
Database: Harmonizome dataset Roadmap Epigenomics Histone Modification Site Profiles
Set type: histone modification site profile
Association: gene-histone modification site profile associations by modification of histone near gene in cell or tissue
Measurement: histone DNA-binding by ChIP-seq

Genes, continued:
RAD51AP2, RAD51C, RAD51D, RAD54B, RAD54L, RAD9A, RAD9B, RAET1G, RAET1K, RAI14, RALA, RALB, RALBP1, RAMAC, RAN, RANBP1, RANBP10, RANBP2, RANGAP1, RANGRF, RAP1GAP, RAP1GAP2, RAP1GDS1, RAP2B, RAP2C,
RAPGEF4, RAPGEF5, RARG, RARRES1, RARS1, RARS2, RASA1, RASA2, RASGEF1B, RASGRP1, RASL10B, RASL11B, RASSF10, RASSF3, RASSF5, RASSF7, RAVER2, RAX, RB1CC1, RBAK, RBAK-RBAKDN, RBBP4, RBBP5, RBBP7, RBBP8,
RBFOX2, RBIS, RBKS, RBL1, RBM10, RBM12B-AS1, RBM18, RBM19, RBM20, RBM23, RBM24, RBM25, RBM27, RBM34, RBM38, RBM41, RBM42, RBM43, RBM45, RBM47, RBM8A, RBMS2, RBMS3, RBMX2, RBP4,
RBP7, RBPMS2, RBSN, RBX1, RCBTB1, RCC1L, RCE1, RCOR1, RCOR3, RDH10, RDM1, RECQL, RECQL5, REEP2, REEP3, REEP4, REEP6, REL, RELA, RELB, RELL1, RELL2, REM1, RER1, RERG,
RETSAT, REV1, REV3L, REXO2, REXO4, RFC1, RFC3, RFC4, RFC5, RFESD, RFK, RFNG, RFT1, RFWD3, RFX1, RFX3, RFX4, RFX5, RFX8, RFXANK, RFXAP, RGN, RGPD5, RGPD8, RGR,
RGS11, RGS17, RGS19, RGS2, RGS22, RGS5, RGS7, RGS7BP, RGS9, RGS9BP, RHBDD1, RHBDL2, RHBDL3, RHBG, RHCG, RHEBL1, RHOD, RHOQ, RHOT1, RHOT2, RHOV, RHPN1, RHPN1-AS1, RIBC2, RIC1,
RIC3, RIC8A, RIC8B, RIDA, RIIAD1, RIMKLA, RIMOC1, RIMS3, RIN1, RING1, RIOK1, RIOK2, RIOX2, RIPK2, RIPPLY3, RIT2, RITA1, RLIG1, RLN1, RMC1, RMDN3, RMI2, RMND5A, RMND5B, RMP64,
RNASE8, RNASEH1, RNF112, RNF113A, RNF121, RNF123, RNF138P1, RNF139, RNF141, RNF157, RNF169, RNF187, RNF214, RNF24, RNF25, RNF26, RNF31, RNF32, RNF32-DT, RNF34, RNF43, RNF5P1, RNFT2, RNLS, RNMT,
RNPEP, RNPS1, RNU11, RNU6ATAC, RO60, ROBO2, ROCK1P1, ROMO1, ROPN1L, ROR2, RORC, RPA1, RPA2, RPAIN, RPAP1, RPAP2, RPF2, RPGRIP1L, RPIA, RPL12, RPL21, RPL21P28, RPL22L1, RPL23A, RPL23AP53,
RPL23AP7, RPL23AP82, RPL24, RPL26L1, RPL27, RPL28, RPL30, RPL32P3, RPL34, RPL35A, RPL36A, RPL36A-HNRNPH2, RPL37A, RPL39L, RPL7A, RPL7L1, RPL9, RPLP0, RPN2, RPP25L, RPP30, RPP38-DT, RPP40, RPRD1B, RPS12,
RPS13, RPS19BP1, RPS21, RPS23, RPS25, RPS26, RPS28, RPS29, RPS2P32, RPS3A, RPS5, RPS6, RPS6KA2, RPS6KA3, RPS6KA6, RPS6KB1, RPS6KL1, RPS7, RPS8, RPSA, RPUSD1, RPUSD3, RRAD, RRAGC, RRAGD,
RRM1, RRN3, RRN3P2, RRP1, RRP12, RRP15, RRP1B, RRP7A, RRP7BP, RRP9, RSAD1, RSAD2, RSBN1L, RSL1D1, RSPH1, RSPH14, RSPH3, RSPH4A, RSPRY1, RSU1, RTCA, RTCB, RTF1, RTKN2, RTL4,
RTL5, RTL6, RTN1, RTN4IP1, RTN4RL1, RTRAF, RUFY1, RUFY4, RUNDC1, RUNDC3A, RUNDC3B, RUNX2, RUSF1, RUVBL1, RUVBL2, RWDD2A, RWDD4, RXFP3, RYK, RYR2, RYR3, S100PBP, SACK1B, SACK1D, SACK1H,
SAE1, SAFB, SAFB2, SALL3, SAMD1, SAMD12, SAMD14, SAMD4A, SAMD5, SAMD8, SAMD9, SAMM50, SAP130, SAP18, SAP30, SAP30BP, SAR1A, SAR1B, SARM1, SARS1, SARS2, SART1, SART3, SAV1, SAXO6,
SAYSD1, SBDS, SBDSP1, SBSPON, SCAI, SCAMP1, SCAMP5, SCAND3, SCAP, SCARA3, SCARNA16, SCARNA21, SCFD2, SCG3, SCGB1D2, SCGB2B2, SCIMP, SCIN, SCLY, SCMH1, SCML1, SCML2, SCN10A, SCN3B, SCN4B,
SCN5A, SCN8A, SCN9A, SCNM1, SCNN1G, SCO1, SCPEP1, SCRIB, SCRN2, SCRN3, SCRT2, SCUBE2, SCUBE3, SCYL1, SCYL2, SDF2, SDF2L1, SDHA, SDHAF2, SDHAP1, SDHAP2, SDHAP3, SDHD, SDK1, SDK2,
SDSL, SEC14L1, SEC16A, SEC22A, SEC22C, SEC23A, SEC24A, SEC24D, SEC61A2, SEC61B, SEC61G, SEC63, SECTM1, SEH1L, SEL1L, SEL1L3, SELENOF, SELENOI, SELENOK, SELENON, SELENOO, SELENOS, SELENOT, SELENOV, SELL,
SEMA3A, SEMA3F, SEMA4B, SEMA4F, SEMA5B, SENP1, SENP2, SENP5, SENP7, SEPHS1, SEPSECS, SEPTIN10, SEPTIN11, SEPTIN3, SEPTIN5, SEPTIN6, SEPTIN7P9, SERF2, SERGEF, SERHL, SERHL2, SERINC4, SERPINB1, SERPINE1, SERPING1,
SERTAD4, SESN3, SETBP1, SETD2, SETD3, SETD5, SETDB1, SETMAR, SEZ6, SEZ6L, SF3B2, SF3B3, SF3B4, SF3B5, SF3B6, SFR1, SFRP5, SFT2D1, SFXN2, SFXN4, SGMS1, SGO1, SGO2, SGPL1, SGPP2,
SGSH, SGSM3, SH2B1, SH2B3, SH2D5, SH3BGR, SH3D19, SH3GL2, SH3KBP1, SH3PXD2B, SH3RF2, SH3TC2, SHARPIN, SHBG, SHC2, SHC3, SHC4, SHCBP1, SHFL, SHISA2, SHISA3, SHISA5, SHISA6, SHISAL2A, SHOC2,
SHPK, SHPRH, SHROOM2, SIAH3, SIGMAR1, SIKE1, SIM2, SIPA1L3, SIRT3, SIRT5, SIRT6, SIX1, SIX3, SIX5, SIX6, SKA1, SKA2, SKA3, SKAP2, SKIC8, SLAMF8, SLC10A3, SLC10A6, SLC10A7, SLC12A8,
SLC12A9, SLC15A3, SLC16A10, SLC16A12, SLC16A13, SLC16A5, SLC16A6, SLC16A9, SLC17A5, SLC18B1, SLC19A1, SLC19A2, SLC1A1, SLC20A1, SLC22A6, SLC24A3, SLC25A1, SLC25A10, SLC25A12, SLC25A14, SLC25A15, SLC25A16, SLC25A19, SLC25A23, SLC25A24,
SLC25A27, SLC25A28, SLC25A29, SLC25A32, SLC25A40, SLC25A42, SLC25A43, SLC25A44, SLC25A46, SLC25A5-AS1, SLC25A51, SLC25A53, SLC26A11, SLC26A2, SLC26A5, SLC26A6, SLC27A2, SLC27A4, SLC29A1, SLC29A2, SLC2A10, SLC2A12, SLC2A13, SLC2A6, SLC2A8,
SLC30A5, SLC30A6, SLC30A9, SLC31A1, SLC33A2, SLC35A3, SLC35B1, SLC35B3, SLC35B4, SLC35D4, SLC35E1, SLC35E2A, SLC35F1, SLC35F2, SLC35F3, SLC35F5, SLC35G1, SLC35G2, SLC35H1, SLC36A4, SLC37A2, SLC37A3, SLC38A10, SLC38A11, SLC38A12,
SLC38A4, SLC38A6, SLC38A7, SLC38A9, SLC39A1, SLC39A14, SLC39A3, SLC40A1, SLC46A2, SLC47A1, SLC49A3, SLC4A11, SLC4A1AP, SLC50A1, SLC52A2, SLC5A6, SLC5A8, SLC60A1, SLC60A2, SLC66A1, SLC66A1LP, SLC66A3, SLC67A2, SLC6A2, SLC6A20,
SLC6A4, SLC71A2, SLC75A1, SLC7A1, SLC7A10, SLC7A3, SLC7A5P1, SLC7A6, SLC7A6OS, SLC8A2, SLC8A3, SLC9A2, SLC9A3-OT1, SLC9A6, SLC9A7, SLC9A7P1, SLC9A8, SLC9B1, SLC9C2, SLCO2A1, SLCO4C1, SLEAR, SLF1, SLFN11, SLFN12,
SLFN12L, SLFN13, SLFN5, SLIRP, SLIT2, SLITRK5, SLITRK6, SLMAP, SLMO2-ATP5E, SLX4, SLX9, SMAD2, SMAD3, SMAGP, SMAP1, SMARCA1, SMARCA4, SMARCD1, SMARCD3, SMARCE1, SMC1B, SMC2, SMC4, SMC5, SMC6,
SMCO4, SMG1, SMG6, SMG7, SMG7-AS1, SMG9, SMIM10, SMIM10L2A, SMIM10L2B, SMIM11, SMIM15, SMIM20, SMIM26, SMIM29, SMIM43, SMIM7, SMIM8, SMNDC1, SMOC2, SMPD1, SMPD2, SMPD3, SMPD4, SMPDL3B, SMS,
SMTNL2, SMU1, SMUG1, SMYD2, SMYD4, SNAP23, SNAP25, SNAP29, SNAPC1, SNAPC2, SNCAIP, SNCB, SNED1, SNF8, SNHG11, SNHG15, SNHG20, SNHG9, SNORA13, SNORA14B, SNORA16A, SNORA21, SNORA26, SNORA49, SNORA50C,
SNORA54, SNORA71D, SNORA7A, SNORA81, SNORD104, SNORD115-32, SNORD116-8, SNORD26, SNORD27, SNORD28, SNORD45A, SNORD45C, SNORD46, SNORD49A, SNORD49B, SNORD50A, SNORD50B, SNORD54, SNORD55, SNORD58A, SNORD58B, SNORD59A, SNORD68, SNPH, SNRNP200,
SNRNP25, SNRNP40, SNRPA, SNRPA1, SNRPB, SNRPC, SNRPD1, SNRPD2, SNRPD3, SNRPE, SNRPF, SNX10, SNX17, SNX20, SNX24, SNX27, SNX3, SNX30, SNX32, SNX4, SNX5, SNX8, SOCS4, SOCS5, SOD3,
SON, SORBS3, SORCS1, SORCS3, SORD, SOS2, SOSTDC1, SOWAHB, SOX10, SOX11, SOX14, SOX2, SOX3, SOX30, SOX5, SOX8, SP140L, SPA17, SPACA9, SPAG17, SPAG5, SPAG5-AS1, SPAG6, SPAG7, SPAG8,
SPAST, SPATA20, SPATA24, SPATA2L, SPATA32, SPATA33, SPATA4, SPATA6L, SPATA7, SPATC1L, SPATS2, SPC24, SPC25, SPCS1, SPCS3, SPDYA, SPECC1L, SPEF2, SPG11, SPHK1, SPHK2, SPICE1, SPIDR, SPIN2B, SPIN3,
SPINK2, SPINT1, SPIRE2, SPMIP8, SPNS1, SPOUT1, SPPL2A, SPR, SPRING1, SPRY3, SPRYD3, SPRYD4, SPRYD7, SPSB3, SPSB4, SPTB, SPTLC1, SPTSSA, SPTSSB, SPTY2D1, SRBD1, SRCAP, SRD5A1, SREBF2, SREK1IP1,
SRFBP1, SRGAP1, SRM, SRP54, SRPK1, SRPK2, SRPRA, SRRM4, SRSF12, SRSF6, SRSF9, SRXN1, SRY, SS18L1, SS18L2, SSB, SSBP1, SSBP3, SSH1, SSH2, SSH3, SSR1, SSR2, SSR4, SSU72,
SSX2IP, ST20, ST20-MTHFS, ST3GAL3, ST6GALNAC2, ST6GALNAC4, ST6GALNAC5, ST7-OT4, ST7L, STAC, STAG3, STAG3L2, STAG3L4, STAM2, STAR, STARD10, STARD5, STARD9, STAT2, STAT6, STEAP1, STEAP1B, STEAP2, STEAP3, STEAP4,
STIL, STIP1, STK10, STK11IP, STK16, STK24, STK26, STK32A, STK32B, STK32C, STK33, STK36, STK40, STMN3, STON1, STPG2, STRA13, STRADA, STRADB, STRBP, STRIP1, STRIP2, STRN, STRN3, STT3A,
STT3B, STUM, STX12, STX17, STX1A, STX1B, STX2, STX8, STXBP5, STYK1, STYX, SUCLA2, SUCLG2, SUCO, SUFU, SUGP2, SUGT1P1, SUGT1P3, SULF1, SULT1A1, SUMF1, SUMF2, SUMO1, SUOX, SUPT20H,
SUPT3H, SUPT4H1, SUPT6H, SUPT7L, SUPV3L1, SURF1, SURF2, SURF4, SUSD1, SUSD4, SUV39H1, SUV39H2, SUZ12P1, SVBP, SVIL, SWAP70, SWI5, SWSAP1, SWT1, SYBU, SYCE2, SYCP2L, SYDE1, SYDE2, SYF2,
SYK, SYMPK, SYN2, SYNC, SYNE1, SYNE4, SYNGR1, SYNJ2BP, SYNJ2BP-COX16, SYNRG, SYPL2, SYT14, SYT2, SYT9, SYVN1, TAB2, TAB3, TACO1, TACR3, TACSTD2, TADA3, TAF12, TAF13, TAF1A, TAF1B,
TAF2, TAF3, TAF4B, TAF5, TAF5L, TAF6, TAF6L, TAF9, TAF9B, TAL1, TAMM41, TANGO6, TAPBPL, TARDBP, TARS2, TAS2R31, TAS2R4, TASOR2, TASP1, TATDN1, TBC1D1, TBC1D15, TBC1D19, TBC1D2, TBC1D22A,
TBC1D22B, TBC1D23, TBC1D31, TBC1D7, TBC1D8, TBC1D8B, TBC1D9, TBC1D9B, TBCB, TBCC, TBCD, TBCE, TBCEL, TBCK, TBK1, TBL1Y, TBL2, TBL3, TBX2, TBX4, TBX6, TBXA2R, TCAIM, TCEAL2, TCEAL3,
TCEAL4, TCEANC, TCF24, TCF25, TCF3, TCF7, TCOF1, TCP1, TCTN1, TCTN2, TDG, TDRKH, TEAD2, TEAD3, TEC, TECPR1, TEDC2, TEFM, TEKT1, TEKT2, TEKT3, TEKT4P2, TENT2, TENT5B, TENT5C,
TEP1, TEPSIN, TERF1, TES, TESC, TESK1, TEX22, TEX264, TEX30, TFAM, TFAP2C, TFAP2E, TFAP4, TFB2M, TFDP2, TFG, TFIP11, TFPI, TFPI2, TFPT, TGFB1I1, TGIF2-RAB5IF, TGS1, THADA, THAP10,
THAP12, THAP2, THAP5, THAP7, THAP7-AS1, THBD, THEM4, THEM6, THG1L, THOC1, THOC3, THOC5, THRAP3, THRB, THSD1P1, THUMPD2, THUMPD3, THYN1, TICAM1, TICAM2, TICRR, TIFA, TIGD1, TIGD2, TIGD3,
TIGD4, TIGD5, TIGD6, TIMCC, TIMELESS, TIMM10, TIMM10B, TIMM13, TIMM17A, TIMM21, TIMM23, TIMM29, TIMM44, TIMM8A, TIMM8B, TIMM9, TIMP1, TINAG, TIPIN, TIPRL, TIRAP, TKFC, TLCD1, TLCD2, TLCD3A,
TLCD4-RWDD3, TLE6, TLL1, TLR3, TLR6, TM2D1, TM7SF2, TM9SF1, TM9SF3, TM9SF4, TMA16, TMC5, TMC7, TMCO1, TMCO4, TMED1, TMED2, TMED3, TMED4, TMED9, TMEFF2, TMEM101, TMEM106B, TMEM106C, TMEM116,
TMEM117, TMEM120A, TMEM120B, TMEM126A, TMEM127, TMEM128, TMEM129, TMEM130, TMEM131L, TMEM132C, TMEM132E, TMEM134, TMEM138, TMEM141, TMEM143, TMEM14B, TMEM14C, TMEM150A, TMEM160, TMEM161A, TMEM161B, TMEM167A, TMEM167B, TMEM168, TMEM17,
TMEM170B, TMEM175, TMEM176A, TMEM179, TMEM179B, TMEM181, TMEM183A, TMEM183BP, TMEM184C, TMEM186, TMEM192, TMEM196, TMEM200B, TMEM203, TMEM208, TMEM209, TMEM214, TMEM217, TMEM219, TMEM229B, TMEM232, TMEM234, TMEM237, TMEM240, TMEM243,
TMEM248, TMEM25, TMEM250, TMEM255B, TMEM26, TMEM267, TMEM272, TMEM273, TMEM37, TMEM38B, TMEM39B, TMEM41A, TMEM42, TMEM43, TMEM44, TMEM45A, TMEM50A, TMEM50B, TMEM52, TMEM54, TMEM59L, TMEM60, TMEM61, TMEM63B, TMEM67,
TMEM68, TMEM79, TMEM87A, TMEM87B, TMEM97, TMIE, TMLHE, TMOD2, TMOD4, TMPO, TMPPE, TMPRSS12, TMPRSS5, TMSB10, TMSB15A, TMSB15B, TMT1B, TMUB2, TMX2, TMX2-CTNND1, TNFAIP1, TNFAIP3, TNFAIP6, TNFAIP8, TNFRSF10A,
TNFRSF10A-DT, TNFRSF10B, TNFRSF10C, TNFRSF11A, TNFSF10, TNFSF9, TNKS2, TNPO3, TNRC6B, TOB2P1, TOM1L1, TOM1L2, TOMM22, TOMM40, TOMM5, TOMM7, TOMM70, TONSL, TOP1MT, TOP2A, TOP2B, TOP6BL, TOR3A, TOX4, TP53,
TP53BP1, TP53TG1, TP63, TPD52L2, TPGS1, TPGS2, TPI1P2, TPK1, TPM2, TPPP, TPR, TPRG1L, TPRKB, TPST2, TPTE2P1, TPTEP1, TPX2, TRABD2A, TRADD, TRAF2, TRAF3IP2-AS1, TRAF6, TRAF7, TRAIP, TRAK2,
TRAP1, TRAPPC1, TRAPPC10, TRAPPC11, TRAPPC13, TRAPPC14, TRAPPC2, TRAPPC2L, TRAPPC4, TRAPPC6A, TRAPPC8, TRERF1, TRHDE, TRIAP1, TRIM14, TRIM2, TRIM21, TRIM23, TRIM24, TRIM36, TRIM37, TRIM38, TRIM45, TRIM46, TRIM58,
TRIM6-TRIM34, TRIM61, TRIM66, TRIM67, TRIM68, TRIM71, TRIP11, TRIP13, TRIP4, TRIP6, TRMO, TRMT10A, TRMT10B, TRMT10C, TRMT11, TRMT13, TRMT1L, TRMT2A, TRMT44, TRMT5, TRMT6, TRMT61A, TRNAU1AP, TRNT1, TROAP,
TRPC1, TRPC3, TRPC4, TRPC5, TRPM7, TRPT1, TSACC, TSC2, TSEN2, TSEN34, TSFM, TSG101, TSGA10, TSHR, TSLIG1, TSLIG3C, TSN, TSNARE1, TSPAN11, TSPAN15, TSPAN19, TSPAN31, TSPAN33, TSPAN4, TSPAN6,
TSPAN7, TSPAN9, TSPYL3, TSR2, TSR3, TSSK3, TSSK6, TTBK1, TTBK2, TTC1, TTC13, TTC14, TTC16, TTC17, TTC22, TTC23L, TTC27, TTC28-AS1, TTC29, TTC3, TTC4, TTC8, TTF2, TTI1, TTI2,
TTK, TTLL1, TTLL12, TTLL13, TTLL3, TTLL4, TTLL5, TTLL6, TTLL9, TTPA, TTPAL, TTTY14, TUBA1B, TUBA1C, TUBA4A, TUBA8, TUBB6, TUBD1, TUBE1, TUBG2, TUBGCP3, TUBGCP4, TUBGCP5, TUFM, TUFT1,
TULP3, TULP4, TUT4, TVP23B, TVP23C, TVP23C-CDRT4, TWF1, TWF2, TWIST1, TWIST2, TWSG1, TXLNB, TXLNGY, TXN, TXN2, TXNDC5, TXNRD1, TXNRD2, TXNRD3, TYK2, TYMSOS, TYROBP, TYSND1, TYW2, TYW5,
U2SURP, UACA, UAP1, UBA1, UBA6, UBALD1, UBAP1, UBAP2, UBAP2L, UBASH3B, UBE2C, UBE2D3, UBE2D4, UBE2E2, UBE2G2, UBE2L6, UBE2M, UBE2Q2P1, UBE2QL1, UBE2S, UBE2V2, UBE2W, UBE3A, UBE3B, UBE4A,
UBL7, UBN1, UBN2, UBR1, UBR4, UBR7, UBTD1, UBTD2, UBXN1, UBXN2A, UBXN7, UBXN8, UCHL3, UCHL5, UCK1, UEVLD, UFD1, UFSP1, UGDH, UGGT1, UGGT2, UGT3A2, UIMC1, ULBP3, ULK2,
ULK3, ULK4, UMPS, UNC80, UNQ6494, UPF3B, UPK3A, UPP1, UQCC2, UQCC3, UQCR10, UQCR11, UQCRC2, UQCRQ, URB1, URB1-DT, URGCP, UROS, USE1, USF1, USF2, USF3, USP10, USP13, USP15,
USP18, USP2, USP20, USP21, USP27X, USP3, USP32, USP34, USP35, USP4, USP43, USP46, USP48, USP5, USP53, USP7, USPL1, UTP14A, UTP20, UTP3, UTP4, UTP6, UVSSA, UXT, VAMP1,
VAMP5, VAMP7, VANGL1, VAV2, VAV3, VAX1, VAX2, VBP1, VCF1, VCF2, VCPKMT, VDR, VEGFB, VGLL2, VIPR2, VIRMA, VKORC1, VKORC1L1, VLDLR, VMA12, VMA21, VMO1, VMP1, VPS13B, VPS13C,
VPS16, VPS18, VPS26A, VPS26C, VPS28, VPS29, VPS33A, VPS33B, VPS35L, VPS37A, VPS37B, VPS37C, VPS37D, VPS41, VPS4B, VPS53, VPS54, VRK1, VRK3, VSIG10, VSNL1, VSTM4, VSTM5, VTA1, VTI1A,
VTRNA1-1, VTRNA2-1, VWA3B, VWA5A, WAPL, WARS1, WARS2, WASF1, WASF2, WASH2P, WASHC2A, WASHC2C, WASHC3, WASHC4, WBP11, WBP2, WBP2NL, WDFY1, WDFY3-AS2, WDHD1, WDPCP, WDR1, WDR11, WDR12, WDR17,
WDR18, WDR19, WDR24, WDR25, WDR27, WDR3, WDR33, WDR38, WDR4, WDR43, WDR45, WDR48, WDR53, WDR55, WDR59, WDR5B, WDR6, WDR7, WDR75, WDR76, WDR77, WDR86, WDR89, WDR90, WDR93,
WDSUB1, WFDC3, WFIKKN2, WHAMMP3, WIF1, WIPF2, WIPF3, WIPI1, WIZ, WNK3, WNT10A, WNT3, WNT9B, WRAP73, WRN, WRNIP1, WSB2, WSCD1, WSCD2, WWC2, WWC2-AS2, WWOX, XAB2, XAF1, XBP1,
XIAP, XK, XKR4, XKRX, XPC, XPNPEP1, XPO4, XPO5, XPO6, XPOT, XRCC2, XRCC4, XRCC5, XRCC6, XRN2, XXYLT1, XYLB, YAE1, YARS2, YBX1, YDJC, YEATS4, YES1, YIF1B, YIPF1,
YIPF2, YIPF3, YIPF4, YIPF6, YJU2, YJU2B, YME1L1, YPEL1, YPEL3, YTHDF1, YTHDF3, YWHAH-AS1, ZAR1, ZBBX, ZBED11, ZBED3, ZBED5, ZBED6, ZBTB1, ZBTB2, ZBTB25, ZBTB35, ZBTB37, ZBTB39, ZBTB43,
ZBTB45, ZBTB48, ZBTB49, ZBTB5, ZBTB8B, ZC2HC1A, ZC3H10, ZC3H12A, ZC3H12C, ZC3H15, ZC3H18, ZC3H3, ZC3H6, ZC3H7A, ZC3H8, ZC3HAV1L, ZC3HC1, ZCCHC10, ZCCHC14, ZCCHC17, ZCCHC7, ZCRB1, ZDHHC1, ZDHHC12, ZDHHC14,
ZDHHC16, ZDHHC17, ZDHHC20, ZDHHC21, ZDHHC23, ZDHHC24, ZDHHC3, ZDHHC4, ZDHHC6, ZDHHC8BP, ZFAND1, ZFAND2B, ZFAND4, ZFAT, ZFC3H1, ZFP1, ZFP14, ZFP30, ZFP41, ZFP62, ZFP69, ZFP69B, ZFP90, ZFPM2, ZFTA,
ZFYVE1, ZFYVE27, ZFYVE9, ZHX1, ZIC2, ZKSCAN2, ZKSCAN4, ZKSCAN7, ZMAT4, ZMIZ2, ZMPSTE24, ZMYM1, ZMYM4, ZMYM5, ZMYM6, ZMYND12, ZMYND15, ZMYND19, ZNF106, ZNF107, ZNF112, ZNF114, ZNF141, ZNF142, ZNF143,
ZNF148, ZNF155, ZNF16, ZNF165, ZNF169, ZNF18, ZNF181, ZNF182, ZNF189, ZNF20, ZNF202, ZNF204P, ZNF212, ZNF213, ZNF214, ZNF219, ZNF22-AS1, ZNF223, ZNF224, ZNF225, ZNF226, ZNF23, ZNF230, ZNF232, ZNF235,
ZNF239, ZNF248, ZNF250, ZNF251, ZNF254, ZNF257, ZNF266, ZNF271P, ZNF273, ZNF275, ZNF28, ZNF283, ZNF284, ZNF285, ZNF286A, ZNF286B, ZNF295-AS1, ZNF296, ZNF30, ZNF300P1, ZNF321P, ZNF324, ZNF331, ZNF333, ZNF334,
ZNF337, ZNF33B, ZNF34, ZNF343, ZNF346, ZNF354A, ZNF358, ZNF366, ZNF367, ZNF37A, ZNF385A, ZNF385B, ZNF391, ZNF397, ZNF398, ZNF41, ZNF410, ZNF414, ZNF416, ZNF425, ZNF428, ZNF429, ZNF43, ZNF430, ZNF432,
ZNF433, ZNF440, ZNF444, ZNF45, ZNF451, ZNF462, ZNF468, ZNF473, ZNF473CR, ZNF480, ZNF484, ZNF485, ZNF486, ZNF487, ZNF490, ZNF491, ZNF492, ZNF497, ZNF502, ZNF503, ZNF511, ZNF517, ZNF519, ZNF524, ZNF525,
ZNF544, ZNF546, ZNF554, ZNF557, ZNF561, ZNF563, ZNF564, ZNF565, ZNF566, ZNF569, ZNF57, ZNF572, ZNF576, ZNF579, ZNF582, ZNF584, ZNF585B, ZNF587, ZNF594, ZNF596, ZNF597, ZNF600, ZNF611, ZNF618, ZNF620,
ZNF621, ZNF622, ZNF623, ZNF624, ZNF627, ZNF628, ZNF629, ZNF630, ZNF641, ZNF653, ZNF658, ZNF660, ZNF669, ZNF670, ZNF670-ZNF695, ZNF671, ZNF672, ZNF675, ZNF677, ZNF682, ZNF684, ZNF687, ZNF689, ZNF69, ZNF691,
ZNF695, ZNF696, ZNF7, ZNF70, ZNF700, ZNF701, ZNF702P, ZNF703, ZNF706, ZNF707, ZNF711, ZNF714, ZNF721, ZNF724, ZNF726, ZNF727, ZNF738, ZNF74, ZNF747, ZNF749, ZNF75D, ZNF76, ZNF761, ZNF763, ZNF765,
ZNF767P, ZNF768, ZNF77, ZNF770, ZNF774, ZNF781, ZNF783, ZNF784, ZNF785, ZNF786, ZNF788P, ZNF79, ZNF791, ZNF793, ZNF799, ZNF804A, ZNF804B, ZNF805, ZNF808, ZNF81, ZNF813, ZNF815P, ZNF816, ZNF816-ZNF321P, ZNF821,
ZNF823, ZNF829, ZNF83, ZNF830, ZNF833P, ZNF835, ZNF837, ZNF841, ZNF843, ZNF845, ZNF846, ZNF85, ZNF853, ZNF860, ZNF862, ZNF875, ZNF878, ZNF879, ZNF93, ZNF98, ZNF99, ZNG1B, ZNG1C, ZNG1E, ZNHIT1,
ZP3, ZPBP, ZRANB2, ZRANB3, ZRSR2, ZSCAN1, ZSCAN2, ZSCAN20, ZSCAN21, ZSCAN23, ZSCAN25, ZSCAN30, ZSWIM1, ZSWIM2, ZSWIM3, ZSWIM4, ZSWIM6, ZSWIM7, ZW10, ZWINT, ZXDA, ZXDB, ZYX, ZZEF1, ZZZ3
